GO term: dermatan sulfate proteoglycan metabolic process
Species: Sus scrofa
Database: Gene Ontology annotations
Description: The chemical reactions and pathways involving dermatan sulfate proteoglycans, which consist of a core protein linked to a dermatan sulfate glycosaminoglycan. The dermatan sulfate chain is composed of the repeating disaccharide unit beta-(1,4)-D-hexuronic acid-beta-(1,3)-N-acetyl-D-galactosamine. The former can be a mixture of sulfated and nonsulfated D-glucuronic and L-iduronic acids, and the latter can be O-sulfated.
Identifier: GO:0050655
Synonyms: chondroitin sulfate B proteoglycan metabolic process; chondroitin sulfate B proteoglycan metabolism; dermatan sulfate proteoglycan metabolism; dermatan sulphate proteoglycan metabolic process; dermatan sulphate proteoglycan metabolism
Parent terms: is a proteoglycan metabolic process
Child terms with annotated genes: dermatan sulfate proteoglycan catabolic process (2); dermatan sulfate proteoglycan biosynthetic process (4)
Aspect: biological process
Evidence codes: IBA biological aspect of ancestor; IEA electronic annotation

Genes annotated directly (3):
- CHST14 (carbohydrate sulfotransferase 14): involved in, IBA; IEA
- DSE (dermatan sulfate epimerase): involved in, IBA
- DSEL (dermatan sulfate epimerase like): involved in, IBA

Further genes annotated to more specific terms (5):
B3GALT6 CHST12 CSGALNACT2 HEXA IDS
